# regulation of defense response to virus

Organism: Rattus norvegicus
Source: Gene Ontology annotations
Aspect: biological process
Evidence codes: IBA biological aspect of ancestor; IEA electronic annotation; ISO sequence orthology

Any process that modulates the frequency, rate or extent of the antiviral response of a cell or organism.

Genes annotated directly (4):
- Traf3 (Tnf receptor-associated factor 3): involved in, IEA; ISO
- Zmpste24 (zinc metallopeptidase STE24): acts upstream of or within, ISO | involved in, IEA
- Elmod2 (ELMO domain containing 2): involved in, IBA; ISO
- Herc6 (HECT and RLD domain containing E3 ubiquitin protein ligase family member 6): involved in, IEA; ISO

Genes annotated directly: acts upstream of or within, ISO (4):
- Spn (sialophorin)
- Cd37 (CD37 molecule)
- Apobec3 (apolipoprotein B mRNA editing enzyme catalytic subunit 3)
- Tspan32 (tetraspanin 32)

Further genes annotated to more specific terms (62):
- Aim2 (absent in melanoma 2)
- Atg12 (autophagy related 12)
- Atg5 (autophagy related 5)
- C1qbp (complement C1q binding protein)
- Cgas (cyclic GMP-AMP synthase)
- Dhx9 (DExH-box helicase 9)
- Dtx3l (deltex E3 ubiquitin ligase 3L)
- Eif2ak4 (eukaryotic translation initiation factor 2 alpha kinase 4)
- Ercc6 (ERCC excision repair 6, chromatin remodeling factor)
- Fgl2 (fibrinogen-like 2)
- Foxp3 (forkhead box P3)
- Hsp90aa1 (heat shock protein 90 alpha family class A member 1)
- Htra1 (HtrA serine peptidase 1)
- Ifna1 (interferon, alpha 1)
- Ifng (interferon gamma)
- Ifnlr1 (interferon, lambda receptor 1)
- Ift54 (intraflagellar transport 54)
- Il12b (interleukin 12B)
- Il12rb1 (interleukin 12 receptor subunit beta 1)
- Il15 (interleukin 15)
- Il1b (interleukin 1 beta)
- Il23a (interleukin 23 subunit alpha)
- Il23r (interleukin 23 receptor)
- Il27 (interleukin 27)
- Il4 (interleukin 4)
- Ilrun (inflammation and lipid regulator with UBA-like and NBR1-like domains)
- Irgm (immunity-related GTPase M)
- Itch (itchy E3 ubiquitin protein ligase)
- Mavs (mitochondrial antiviral signaling protein)
- Mir26b (microRNA 26b)
- Mmp12 (matrix metallopeptidase 12)
- Mul1 (mitochondrial E3 ubiquitin protein ligase 1)
- Nt5c2 (5'-nucleotidase, cytosolic II)
- Parp9 (poly (ADP-ribose) polymerase family, member 9)
- Pbld1 (phenazine biosynthesis-like protein domain containing 1)
- Pcbp2 (poly(rC) binding protein 2)
- Pml (PML nuclear body scaffold)
- Ppm1b (protein phosphatase, Mg2+/Mn2+ dependent, 1B)
- Pqbp1 (polyglutamine binding protein 1)
- Ptpn22 (protein tyrosine phosphatase, non-receptor type 22)
- Pycard (PYD and CARD domain containing)
- Rig1 (RNA sensor RIG-1)
- Rnf216 (ring finger protein 216)
- Selenok (selenoprotein K)
- Sin3a (SIN3 transcription regulator family member A)
- Stat1 (signal transducer and activator of transcription 1)
- Stat4 (signal transducer and activator of transcription 4)
- Sting1 (stimulator of interferon response cGAMP interactor 1)
- Tarbp2 (Tarbp2 subunit of RISC loading complex)
- Tomm70 (translocase of outer mitochondrial membrane 70)
- Traf3ip2 (Traf3 interacting protein 2)
- Treml4 (triggering receptor expressed on myeloid cells-like 4)
- Trim44 (tripartite motif-containing 44)
- Trim6 (tripartite motif containing 6)
- Usp17l8 (ubiquitin specific peptidase 17 like family member 8)
- Usp17la (ubiquitin specific peptidase 17-like A)
- Usp17la2 (ubiquitin specific peptidase 17-like a2)
- Usp17lh (ubiquitin specific peptidase 17 like H)
- Zc3h12a (zinc finger CCCH type containing 12A)
- Zc3hav1 (zinc finger CCCH-type containing, antiviral 1)
- Zdhhc1 (zDHHC palmitoyltransferase 1)
- Zdhhc11 (zDHHC palmitoyltransferase 11)

Identifier: GO:0050688
Synonyms: regulation of antiviral response
Parent terms: is a regulation of response to biotic stimulus; is a regulation of defense response; is a regulation of response to external stimulus
Regulates: regulates defense response to virus
Child terms with annotated genes: negative regulation of defense response to virus (16); regulation of defense response to virus by host (49)
